# ZNF552 (zinc finger protein 552)

Organism: Homo sapiens
Source: ChEA3 tissue library, retina
Content: genes co-expressed with the factor in samples of this tissue

Co-expressed genes (300):
ZNF587B, GCNT7, ACTL11P, PANK2, VWDE, GNL3L, PSMD10P1, SPDYE2, ASLP1, VHL, MTMR12, ZNF235, RPL12P11, MAVS, ADAT1, ZNF8-ERVK3-1, C20orf144, ZFP64, RP11-22B10.3, BAIAP2L1, MTND5P26, LRP5L, RPA4, TTPAL, DENND3,
SLC16A5, SERPIND1, HOXC9, KIAA0930, GPRC5D, HSD17B1, ZNF343, CDK12, RHOF, AL356585.1, AL356585.2, RPL7P57, NUMB, RP11-75A9.3, RP11-462D18.2, EREG, MYO19, EIF3FP1, GART, GJC1, HDAC8, DUXAP9, CXCL2, PSORS1C2, VSTM1,
CTD-2522E6.4, FERMT1, ZNF217, PTRH2, FLCN, PLEK2, RPS3P2, ABCC3, HOXD9, KIRREL1, RNF213, RP11-11M20.2, SFTPA1, PGPEP1, ATP2C2, ZNF587P1, MTND1P32, PHAF1, PHACTR4, GAPDHP39, PABPC1L, HOXD11, NSUN2, MTF1, RP11-686G8.1,
RBP5, TNFRSF10A, IER3, STK4, RP11-429A20.2, LAMB3, PAX8, CYBA, ASCC1, ARHGEF5, RP5-1049G16.4, AL589743.1, RP11-231N9.1, ADGRG6, NDUFA9P1, HELZ2, NFAT5, RBPMSLP, MTND4P32, SFTPA2, DFFA, RELB, RPS5P2, PPP4R1L, JADE3,
FGD6, OTULIN, CTA-313A17.2, CLDN1, WDR70, KLRC3, HOXD10, NUAK2, ASIP, DHX33, ZNF749, ASXL1, ARHGAP8, AC013444.1, HAVCR1, URB1, TOP3A, IRAK2, FDX1P1, PAX2, H2AB3, OSMR, GALNS, ZNF182, RP3-408N23.4,
AIMP1P2, AADACL2, RP11-754I20.1, NFU1P2, EGFR, STK10, RP11-365D23.4, DDX27, BCAR3, AHCY, RP1-37M3.8, CTD-2331H12.8, IL27RA, FRMD8, RPL23AP2, PHYKPL, ZBTB35, PDZK1IP1, RPS6KA1, AC013410.1, ICE1, ITGB3, AC013467.1, HMGB2P1, TMEM63A,
CLCN5, CDCP1, RP13-492C18.2, ZNF600, CDC42P1, FERP1, ZNF468, MCOLN3, DUXAP8, ARHGEF34P, CTPS1, ULBP1, MRPL42P6, RP11-203M5.6, TRIO, FMNL2, MOCOS, GOLPH3, FLNB, CCNJP2, TNFSF18, SLC5A3, BTF3P6, ANO6, RP4-620E11.4,
RP11-391L3.5, ZNF7, TIMD4, CT62, COX6CP1, RP11-87N3.6, DMKN, IL17C, WNT7B, RP11-248E9.7, NPIPB5, KLRC2, HSPE1P26, HOXD8, CGAS, COX7BP2, BLTP2, MOV10, PLP2, AK2, RIMKLBP1, MED14, RP1-315G1.1, RP11-303G3.6, AK3P5,
APOOP1, BANF1P1, ZNF320, SERBP1P4, SLC50A1, CARMIL1, SLCO4A1, RP11-164H5.1, LBX2, SFN, NFKBIA, HMSD, RFWD3, SPATC1, FAM156A, TBC1D20, SPATA32, KLHDC4, HSD17B10, AC023283.1, ARHGEF35, RP11-314N13.10, RP11-191L9.5, AC002075.3, RPL36AP33,
CPNE2, TGIF1, CD40, RRN3P3, RP11-1029M24.4, GRB7, ACTR5, SHC1, TMEM40, MARK2P8, NEURL3, NPIPB4, DRC10, DNAJB6, AKR1B1, AC007919.19, RAB3D, HNF1B, PSD4, RARRES2P6, LAT2, NFKBIZ, PARP8, RAB42, TARS1,
PRKAG2, RP11-1029F8.1, ADGRE5, MCTS2, GMIP, GDF15, CTD-2553L13.7, BLACE, CSNK2A2, RAPGEF3, DNAJC21, SHH, MST1R, MYEOV, SMG1P1, CCL20, H2AZP6, WDR55, NOTUM, FAM133CP, KRABD4, NUTM2D, TOP1MT, RPL31P58, YBX1P8,
OR2A7, CBS, SEBOX, COX6B1P3, BIRC3, PLAU, CRIP1, CPNE8, MICAL3, NCOA3, AC012314.19, CXCL1, RP11-3K24.2, RBM22P3, BOLL, TMEM267, SRGAP1, TINAGL1, TXLNA, MKNK1, METTL27, MOB3C, RP11-182I10.1, RP11-383F6.1, NUGGC
